# arthritis, psoriatic

Organism: Homo sapiens
Source: Harmonizome dataset GAD Gene-Disease Associations
Set type: disease
Association: gene-disease associations curated from genetic association studies
Measurement: genetic association by data aggregation from genome-wide association and other genetic association studies

Genes (9):
- HLA-B (major histocompatibility complex, class I, B)
- HLA-C (major histocompatibility complex, class I, C)
- HLA-DRB1 (major histocompatibility complex, class II, DR beta 1)
- MICA (MHC class I polypeptide-related sequence A)
- MICB (MHC class I polypeptide-related sequence B)
- NFKB1 (nuclear factor kappa B subunit 1)
- TNF (tumor necrosis factor)
- TRAF3IP2 (TRAF3 interacting protein 2)
- VDR (vitamin D receptor)
